Gene list: PANC1 PANCREAS
Species: Homo sapiens
Database: Enrichr library Cancer Cell Line Encyclopedia
Set type: genes highly expressed in a cancer cell line relative to other lines
Resource: https://portals.broadinstitute.org/ccle/home

Genes (107):
- LOC100507513 (uncharacterized LOC100507513)
- FBXO27 (F-box protein 27)
- EIF4G2 (eukaryotic translation initiation factor 4 gamma 2)
- TRDV3 (T cell receptor delta variable 3)
- PPP1R14A (protein phosphatase 1 regulatory inhibitor subunit 14A)
- ATP8B3 (ATPase phospholipid transporting 8B3)
- GRIN2A (glutamate ionotropic receptor NMDA type subunit 2A)
- GNG5 (G protein subunit gamma 5)
- DKFZp434L192 (uncharacterized protein DKFZp434L192)
- CEND1 (cell cycle exit and neuronal differentiation 1)
- MAGEB6 (MAGE family member B6)
- CAPN12 (calpain 12)
- FAM221B (family with sequence similarity 221 member B)
- ACOT12 (acyl-CoA thioesterase 12)
- MYPN (myopalladin)
- B3GNT7 (UDP-GlcNAc:betaGal beta-1,3-N-acetylglucosaminyltransferase 7)
- BMP5 (bone morphogenetic protein 5)
- C20orf203 (chromosome 20 open reading frame 203)
- MPV17L (MPV17 mitochondrial inner membrane protein like)
- EIF3K (eukaryotic translation initiation factor 3 subunit K)
- ZNF365 (zinc finger protein 365)
- TMCO5A (transmembrane and coiled-coil domains 5A)
- TEX55 (testis expressed 55)
- GPIHBP1 (glycosylphosphatidylinositol anchored high density lipoprotein binding protein 1)
- ELOVL2 (ELOVL fatty acid elongase 2)
- BOD1L2 (biorientation of chromosomes in cell division 1 like 2)
- EID2B (EP300 interacting inhibitor of differentiation 2B)
- PAX2 (paired box 2)
- DDX43 (DEAD-box helicase 43)
- VN1R2 (vomeronasal 1 receptor 2)
- SLC45A1 (solute carrier family 45 member 1)
- EGFLAM (EGF like, fibronectin type III and laminin G domains)
- OOEP (oocyte expressed protein)
- LOC144817
- ZNF780B (zinc finger protein 780B)
- KLHL4 (kelch like family member 4)
- HMGB3P1 (high mobility group box 3 pseudogene 1)
- SUPT5H (SPT5 homolog, DSIF elongation factor subunit)
- CCT8L2 (chaperonin containing TCP1 subunit 8 like 2)
- KNCN (kinocilin)
- LOC100505750
- LOC100505709
- LOC100506409
- TSACC (TSSK6 activating cochaperone)
- ZNF546 (zinc finger protein 546)
- SLC25A18 (solute carrier family 25 member 18)
- KRT82 (keratin 82)
- LOC100506521
- EID2 (EP300 interacting inhibitor of differentiation 2)
- MCHR2 (melanin concentrating hormone receptor 2)
- NKAIN3 (sodium/potassium transporting ATPase interacting 3)
- OR1A2 (olfactory receptor family 1 subfamily A member 2)
- PHF7 (PHD finger protein 7)
- CSF1 (colony stimulating factor 1)
- NECAB1 (N-terminal EF-hand calcium binding protein 1)
- ZNF780A (zinc finger protein 780A)
- RASL11A (RAS like family 11 member A)
- ZBTB24 (zinc finger and BTB domain containing 24)
- EOMES (eomesodermin)
- TERB1 (telomere repeat binding bouquet formation protein 1)
- FAAP100 (FA core complex associated protein 100)
- CRMA (cardiomyocyte maturation associated lncRNA)
- USP12 (ubiquitin specific peptidase 12)
- KRTAP2-1 (keratin associated protein 2-1)
- CHRNA10 (cholinergic receptor nicotinic alpha 10 subunit)
- CACNA1D (calcium voltage-gated channel subunit alpha1 D)
- CHD5 (chromodomain helicase DNA binding protein 5)
- LOC145783
- DELEC1
- LATS1 (large tumor suppressor kinase 1)
- LOC100130264
- NRG2 (neuregulin 2)
- TIMM50 (translocase of inner mitochondrial membrane 50)
- MED29 (mediator complex subunit 29)
- NFKBIB (NFKB inhibitor beta)
- TBX1 (T-box transcription factor 1)
- SAMD4B (sterile alpha motif domain containing 4B)
- LINC01465 (long independently transcribed non-coding RNA 1465)
- PSMC4 (proteasome 26S subunit, ATPase 4)
- RPS16 (ribosomal protein S16)
- VWA1 (von Willebrand factor A domain containing 1)
- AVPR2 (arginine vasopressin receptor 2)
- CCM2L (CCM2 like scaffold protein)
- DRD1 (dopamine receptor D1)
- CRYGA (crystallin gamma A)
- PAF1 (PAF1 component of Paf1/RNA polymerase II complex)
- FBL (fibrillarin rRNA 2'-O-methyltransferase)
- SARS2 (seryl-tRNA synthetase 2, mitochondrial)
- PAK4 (p21 (RAC1) activated kinase 4)
- LY6G6E (lymphocyte antigen 6 family member G6E (pseudogene))
- GBX2 (gastrulation brain homeobox 2)
- BCORP1 (BCL6 corepressor pseudogene 1)
- PLEKHG2 (pleckstrin homology and RhoGEF domain containing G2)
- CARD18 (caspase recruitment domain family member 18)
- LINC00955 (long independently transcribed non-coding RNA 955)
- CRACR2B (calcium release activated channel regulator 2B)
- BEGAIN (brain enriched guanylate kinase associated)
- GATA5 (GATA binding protein 5)
- C1QTNF12 (C1q and TNF related 12)
- DKKL1 (dickkopf like acrosomal protein 1)
- AKT2 (AKT serine/threonine kinase 2)
- FANK1 (fibronectin type III and ankyrin repeat domains 1)
- DYRK1B (dual specificity tyrosine phosphorylation regulated kinase 1B)
- SPART-AS1 (SPART antisense RNA 1)
- LOC100506907
- MRPS12 (mitochondrial ribosomal protein S12)
- PDE5A (phosphodiesterase 5A)
